Organism: Homo sapiens
Source: Enrichr library DepMap WG CRISPR Screens Sanger CellLines 2019
Set type: genes whose CRISPR knockout reduces the fitness of a cancer cell line
Resource: https://depmap.org/

Genes (291):
SPRR2G, COA5, XRN1, BCS1L, PRB1, CTDNEP1, THAP11, YWHAZ, BPTF, MRPL35, XYLT2, DHCR24, KAT6A, ANO3, MRPL27, TTF1, DMRTC1, BRPF1, MRPL41, TOMM20, HGS, RAB5A, ACO2, KRTAP4-8, CCDC22,
E4F1, ARFRP1, ATP5PO, GET4, CEP192, MRPS25, ARID1A, DROSHA, NDUFS5, AHCYL1, LRRC37A3, SLC33A1, AK4, GFM1, CNOT1, NUMA1, ATP5PB, NUTM2F, NFE2L2, NDUFV1, EXTL3, ACIN1, FAR2, TUBG2, ATP5F1B,
RGPD2, NDUFA5, MIS18BP1, ARMC5, CYC1, PIP5K1A, MRPL43, UXS1, ATL2, CD46, NFYB, COQ4, CENATAC, NDUFB1, EIF4G1, ZBTB24, NDUFA6, ATP5F1C, CYCS, FKBP8, SKP2, PPIE, NDC1, SEC16A, SLC25A5,
CDK6, WDR24, COX6B1, FECH, AGAP6, NDUFB4, ERBB2, CHMP5, INS, HIGD2A, HNRNPM, TOE1, NDUFB10, MED8, EIF2B1, FCER1A, TFB2M, MRPS34, FCGR1A, ASH2L, NFYA, PRAMEF22, VARS2, SNAP23, KLF5,
MRPS17, H2AC18, LIAS, COX8A, MRPS18A, YY1, VPS53, ZRSR2, DRD5, FDX1, RRAGA, SNRPC, NDUFA11, USP7, CNOT2, GET3, ACTR3, TFAP4, USP8, IDH3A, PSMC5, WAC, STX4, NACA, VHL,
MBTD1, COG4, MRPL55, KRTAP10-4, NDUFA13, COX5B, SSX3, SDHB, PSMD8, ANXA8L1, NDUFC1, EXOC2, ZMAT5, KCNJ14, TSC22D2, UQCR10, MAGED4, TMED2, ARPC3, ISCA1, FARS2, RPAIN, TUFM, PI4KB, CAMLG,
CDK2, MRPL23, PLAC9, ZNF143, UBE2H, KRTAP9-2, PKN2, MRPL4, QRSL1, NDUFB8, MRPL38, PKP4, PRP4K, NDUFS1, MRPS28, PIK3CA, TRPM7, SCAP, WDR7, CYB5R4, UROD, UBE2N, EFR3A, ZNHIT6, CUL1,
H2AC7, CCDC174, MRPL46, LRPPRC, UAP1, MRPS5, ANLN, CTAG1B, SCYL1, PRPF39, DCTN4, HSP90AB1, LCMT1, DDX3X, PRAMEF11, ATP2B1, XAGE3, SASS6, KRTAP4-7, NDUFS8, NDUFB7, IMPDH2, PTCD3, SRP72, ARPC2,
TAF2, KRTAP4-4, ISCA2, DNAJC9, WDR46, GPATCH1, PSMB11, RHOA, MICOS10, GIGYF2, MED19, RBSN, DDA1, RPN2, SCO2, EAPP, WNT6, STXBP3, H2AZ1, ECSIT, METTL17, PNISR, ZNF574, NDUFS2, MRPL9,
OSBP, SLC39A10, SLC4A7, MED12, PRAC1, DHX35, DPY19L4, COG3, KRTAP9-6, CFLAR, NIPBL, NDUFAB1, OGDH, CCNYL1, TAS2R46, POLRMT, MRPL39, HIGD1A, PPP1R15B, WNK1, ATP5PF, DLST, CCDC86, GCSH, MMGT1,
UBA6, NHERF4, IREB2, DMRTC1B, AIFM1, SEC61B, ZMAT2, DDX51, ANGPTL5, TRIM37, LCE5A, NDUFA9, PABPC1L2B, TIMM23, MRPL28, CENPT, H2AC12, COX6A1, ALMS1, UQCR11, SUGT1, NOTCH2NLA, HPCAL1, BDP1, NDUFS7,
MARS2, GTF2H3, ZNF638, COG6, MLST8, GLRX5, UBE2W, NDUFAF1, NDUFB2, PDSS1, YPEL5, IPO7, COXFA4, KAT5, ROMO1, LRRK2

Set: OVCA420
